GO term: RNA strand annealing activity
Species: Candida dubliniensis CD36
Database: Gene Ontology annotations
Description: An activity that facilitates the formation of a complementary double-stranded RNA molecule.
Identifier: GO:0033592
Parent terms: is a single-stranded RNA binding; is a catalytic activity, acting on RNA; is a annealing activity
Aspect: molecular function
Evidence codes: IEA electronic annotation

Genes annotated directly (1):
- TIF11 (Tif11p): enables, IEA
